Organism: Sulfolobus acidocaldarius DSM 639
Source: iModulonDB, dataset modulome
Method: independent component analysis of an RNA expression compendium
Expression variance explained: 1.36%

Member genes:
- cutL_1 (SACI_RS04870): xanthine dehydrogenase family protein molybdopterin-binding subunit [Energy production and conversion]
- Saci_1155 (SACI_RS05500): acetoacetate decarboxylase family protein [Secondary metabolites biosynthesis, transport, and catabolism]
- csbC_2 (SACI_RS08525): MFS transporter [Carbohydrate transport and metabolism]
- Saci_2240 (SACI_RS10830): flavin reductase family protein [Function unknown]
- Saci_2293 (SACI_RS11095): 2-keto-4-pentenoate hydratase/2-oxohepta-3-ene-1,7-dioic acid hydratase [Secondary metabolites biosynthesis, transport, and catabolism]
- hpaH (SACI_RS11100): 4-hydroxyphenylacetate 3-hydroxylase family protein, aromatic ring hydroxylase [Secondary metabolites biosynthesis, transport, and catabolism]
- hpaD (SACI_RS11105): 3,4-dihydroxyphenylacetate 2,3-dioxygenase, catechol 2,3-dioxygenase/lactoylglutathione lyase family enzyme [Amino acid transport and metabolism]

iModulon: 4-HPA iModulon
Function: 4-hydoxyphenylacetate
Category: Misc Metabolism
